Gene set: PMC3669416-pone.0064838.s001.xls-mHTT-TP73 TP73
Species: Homo sapiens
Database: Enrichr library Rummagene transcription factors
Study: PMC3669416
Set type: gene sets mined from supplementary tables of open-access papers
Resource: https://rummagene.com/

Genes (232):
HDAC4 E2F1 CDC37 DCTN1 MSH6 SMARCB1 GRB2 MKX DVL2 EEF1A1 CDC5L TNFRSF10C BIRC2 TAF11 NR3C1 TBK1 POLR2A HNRNPC TP53BP1 CSTF2 H3-5 SOX2 SMN1 KMT2A SP1
NCOR1 PARK7 SIN3A BCL6B GPHN TBL1X WDR5 UBC EWSR1 ATM TAF10 BRD4 PRMT1 EDF1 KDM1A EP300 NPM1 NR1H2 FASLG JUN SNCA ATF2 CHEK1 EEF1A1P5 BCOR
TAF7 CDC42 RCC1 RELB CSNK2A1 STAT3 AHR HIC1 EPHA3 CDK2 RUNX2 NR1H4 STUB1 PLD2 PIN1 HNRNPCL2 TNFRSF10B PRKN TBP RIPK1 CDK8 ORC2 FAF1 ESRRG BRCA2
CREB1 SUV39H1 TP73 CASP2 NONO GTF2I SUMO2 TBL1Y KAT8 RELA NCOA3 CSNK2A3 PSMA3 PFDN1 CCND1 TGS1 SMAD2 INSIG2 NDN CYFIP2 RB1 NEDD8 SRSF5 CSNK2A2 NR5A1
HDAC2 NCOA6 SMARCA5 S100A8 DDX5 SETSIP ASF1A CREBBP HNRNPCL4 YWHAE MAP3K8 ABL1 CDKN2C TADA2A IKBKG TRIM28 GTF2E1 NBN H3-3A PDPK2P DYNC1H1 TUBA1A DNMT1 CTNNB1 PKM
ATF6 CASP3 TNFAIP3 TERF1 HDAC1 FBP1 MDM4 SREBF2 ARID2 PIAS2 GSK3B SLX1A CRMP1 ANXA1 SMN2 STAU1 FAS NFKBIA EHMT2 COPS5 UTP14C CDKN1A YWHAZ CDK7 TAL1
TAF1D PDPK1 UBE2E2 NUCLEOLIN YWHAQ ATXN7 FBXO11 TAF5L UBE2L5 IKBKB CDK1 KPNA3 SH3GL1 COXFA4L2 G3BP1 PML UBE2A SRC MYB TAF4 PSMD4 SKI TDG HNRNPCL1 SAP30
MGMT RAF1 NLRP1 MED21 H1-2 RPA2 SNW1 YY1 PSMC3 BRCA1 MAPK8 E2F4 TNFRSF10A AR DAXX UBE2L3 SMARCA4 HSPA5 ZWINT HMGA1 CASK PACSIN1 ING2 UBE3A PPP1CA
SET RXRA CCAR1 PSIP1 GTF2B MORF4L2 RUVBL1 SNCAIP UCHL5 UTP14A ING4 CTCFL PFN2 BAG5 E4F1 RPS6 SS18L1 MTA2 SLX1B VIM CCNB1 DEK GNAS TNFRSF10D RBM39
TP53 SUMO1 NR2E1 GSPT1 ESR1 LDB1 SRRM1
